CHSY1
Homo sapiens, miEAA, NPInter mature

microRNAs (78):
hsa-miR-101-3p, hsa-miR-1182, hsa-miR-1206, hsa-miR-124-3p, hsa-miR-1248, hsa-miR-1264, hsa-miR-1273c, hsa-miR-1279, hsa-miR-1297, hsa-miR-1323, hsa-miR-141-3p, hsa-miR-150-3p, hsa-miR-182-3p, hsa-miR-183-3p, hsa-miR-19a-3p, hsa-miR-19b-1-5p, hsa-miR-19b-2-5p, hsa-miR-200a-3p, hsa-miR-2052, hsa-miR-218-1-3p, hsa-miR-218-2-3p, hsa-miR-221-3p, hsa-miR-222-3p, hsa-miR-223-3p, hsa-miR-224-3p,
hsa-miR-26a-2-3p, hsa-miR-26b-3p, hsa-miR-299-3p, hsa-miR-29b-1-5p, hsa-miR-29b-2-5p, hsa-miR-30a-3p, hsa-miR-30d-3p, hsa-miR-30e-3p, hsa-miR-31-3p, hsa-miR-3117-3p, hsa-miR-3121-3p, hsa-miR-3128, hsa-miR-3148, hsa-miR-3155a, hsa-miR-3169, hsa-miR-338-3p, hsa-miR-373-3p, hsa-miR-375-3p, hsa-miR-376c-3p, hsa-miR-409-3p, hsa-miR-4290, hsa-miR-4329, hsa-miR-4465, hsa-miR-484, hsa-miR-513b-5p,
hsa-miR-515-3p, hsa-miR-519e-3p, hsa-miR-522-3p, hsa-miR-524-3p, hsa-miR-548a-5p, hsa-miR-548b-3p, hsa-miR-548c-3p, hsa-miR-548d-3p, hsa-miR-548h-5p, hsa-miR-548i, hsa-miR-548j-5p, hsa-miR-548k, hsa-miR-548n, hsa-miR-548o-3p, hsa-miR-548t-5p, hsa-miR-548w, hsa-miR-559, hsa-miR-561-3p, hsa-miR-570-3p, hsa-miR-576-3p, hsa-miR-582-3p, hsa-miR-610, hsa-miR-612, hsa-miR-616-3p, hsa-miR-629-3p,
hsa-miR-659-3p, hsa-miR-873-5p, hsa-miR-888-3p
